yneP iModulon
Escherichia coli K-12 MG1655, iModulonDB, dataset precise1k

Function: Unknown
Category: Uncharacterized
Method: independent component analysis of an RNA expression compendium
Expression variance explained: 0.04%

Member genes:
- ymfR (b1150): IPR020297 domain-containing protein YmfR
- eutN (b2456): putative ethanolamine catabolic microcompartment shell protein EutN
- yniD (b4535): uncharacterized protein YniD
- ymcF (b4723): protein YmcF
- yncO (b4745): protein YncO
- yneP (b4747): protein YneP
